Organism: Homo sapiens
Source: Probes & Drugs

Targets (6):
- PIK3CD (phosphatidylinositol-4,5-bisphosphate 3-kinase catalytic subunit delta): inhibitor; biochemical pActivity 8.96
- PIK3CG (phosphatidylinositol-4,5-bisphosphate 3-kinase catalytic subunit gamma): inhibitor; biochemical pActivity 8.8; cellular pActivity 8.8
- PIK3C2A (phosphatidylinositol-4-phosphate 3-kinase catalytic subunit type 2 alpha): biochemical pActivity 9.13
- PIK3CB (phosphatidylinositol-4,5-bisphosphate 3-kinase catalytic subunit beta): inhibitor; biochemical pActivity 9.15
- PIK3R1 (phosphoinositide-3-kinase regulatory subunit 1): cellular pActivity 9.15
- PIK3CA (phosphatidylinositol-4,5-bisphosphate 3-kinase catalytic subunit alpha): inhibitor; biochemical pActivity 9.06

Compound: compound 5d [PMID: 31335136]
